Set: MSI-normal
Species: Homo sapiens
Database: Enrichr library Enrichr Users Contributed Lists 2020
Set type: gene lists contributed by users
Resource: https://maayanlab.cloud/Enrichr

Genes (58):
- ADH1A (alcohol dehydrogenase 1A (class I), alpha polypeptide)
- ADH1B (alcohol dehydrogenase 1B (class I), beta polypeptide)
- ADH1C (alcohol dehydrogenase 1C (class I), gamma polypeptide)
- ADIPOQ (adiponectin, C1Q and collagen domain containing)
- AKR1B10 (aldo-keto reductase family 1 member B10)
- AKR1B15 (aldo-keto reductase family 1 member B15)
- AKR1C1 (aldo-keto reductase family 1 member C1)
- AKR1C2 (aldo-keto reductase family 1 member C2)
- AKR1C3 (aldo-keto reductase family 1 member C3)
- AKR1C4 (aldo-keto reductase family 1 member C4)
- ALDH1A1 (aldehyde dehydrogenase 1 family member A1)
- ALDH3A1 (aldehyde dehydrogenase 3 family member A1)
- ATP4A (ATPase H+/K+ transporting subunit alpha)
- ATP4B (ATPase H+/K+ transporting subunit beta)
- CA2 (carbonic anhydrase 2)
- CCKBR (cholecystokinin B receptor)
- CCR10 (C-C motif chemokine receptor 10)
- CD79A (CD79a molecule)
- CHGA (chromogranin A)
- CLU (clusterin)
- CYP2C18 (cytochrome P450 family 2 subfamily C member 18)
- CYP3A5 (cytochrome P450 family 3 subfamily A member 5)
- FGA (fibrinogen alpha chain)
- GC (GC vitamin D binding protein)
- GCNT2 (glucosaminyl (N-acetyl) transferase 2 (I blood group))
- GHRL (ghrelin and obestatin prepropeptide)
- GKN1 (gastrokine 1)
- GSTA1 (glutathione S-transferase alpha 1)
- GSTA2 (glutathione S-transferase alpha 2)
- GSTA3 (glutathione S-transferase alpha 3)
- GSTA5 (glutathione S-transferase alpha 5)
- HPGD (15-hydroxyprostaglandin dehydrogenase)
- IGLL1 (immunoglobulin lambda like polypeptide 1)
- IGLL5 (immunoglobulin lambda like polypeptide 5)
- KIT (KIT proto-oncogene, receptor tyrosine kinase)
- LTF (lactotransferrin)
- MUC5AC (mucin 5AC, oligomeric mucus/gel-forming)
- MUC6 (mucin 6, oligomeric mucus/gel-forming (gene/pseudogene))
- MZB1 (marginal zone B and B1 cell specific protein)
- ORM1 (orosomucoid 1)
- ORM2 (orosomucoid 2)
- PDILT (protein disulfide isomerase like, testis expressed)
- PIGR (polymeric immunoglobulin receptor)
- POU2AF1 (POU class 2 homeobox associating factor 1)
- PTGDR2 (prostaglandin D2 receptor 2)
- PTGER3 (prostaglandin E receptor 3)
- PTPRZ1 (protein tyrosine phosphatase receptor type Z1)
- RDH12 (retinol dehydrogenase 12)
- RGN (regucalcin)
- RPS6KA6 (ribosomal protein S6 kinase A6)
- SCN8A (sodium voltage-gated channel alpha subunit 8)
- SCNN1G (sodium channel epithelial 1 subunit gamma)
- SH3GL2 (SH3 domain containing GRB2 like 2, endophilin A1)
- SLC1A2 (solute carrier family 1 member 2)
- SST (somatostatin)
- SSTR1 (somatostatin receptor 1)
- TFF2 (trefoil factor 2)
- TNFRSF17 (TNF receptor superfamily member 17)
